Organism: Candida albicans SC5314
Source: Gene Ontology annotations
Aspect: molecular function
Evidence codes: IBA biological aspect of ancestor

Genes annotated directly (1):
- YDC1 (alkaline dihydroceramidase): enables, IBA

GO term: N-acylsphingosine amidohydrolase activity
Catalysis of the reaction: an N-acylsphing-4-enine + H2O = a fatty acid + sphing-4-enine.
Identifier: GO:0017040
Parent terms: is a hydrolase activity, acting on carbon-nitrogen (but not peptide) bonds, in linear amides
